# L-glutamate dehydrogenase (NADP+) activity

Organism: Candida albicans SC5314
Source: Gene Ontology annotations
Aspect: molecular function
Evidence codes: IBA biological aspect of ancestor; IDA direct assay

Catalysis of the reaction: L-glutamate + NADP+ + H2O = 2-oxoglutarate + NH4+ + NADPH + H+.

Genes annotated directly (1):
- GDH3 (glutamate dehydrogenase (NADP(+))): enables, IDA PMID:34271431; IBA

Identifier: GO:0004354
Parent terms: is a L-glutamate dehydrogenase [NAD(P)+] activity
